utilization of nitrogen source: decreased (L-serine)
Saccharomyces cerevisiae S288C, Saccharomyces Genome Database phenotype annotations

Parent terms: is a utilization of nitrogen source: decreased

Genes whose perturbation gives this phenotype (1):
- CHA1 (L-serine/L-threonine ammonia-lyase CHA1): null, classical genetics PMID:7042346
